Set: CHAF1B
Species: Homo sapiens
Database: Harmonizome dataset Pathway Commons Protein-Protein Interactions
Description: chromatin assembly factor 1, subunit B (p60). Chromatin assembly factor I (CAF-I) is required for the assembly of histone octamers onto newly-replicated DNA. CAF-I is composed of three protein subunits, p50, p60, and p150. The protein encoded by this gene corresponds to the p60 subunit and is required for chromatin assembly after replication. The encoded protein is differentially phosphorylated in a cell cycle-dependent manner. In addition, it is normally found in the nucleus except during mitosis, when it is released into the cytoplasm. This protein is a member of the WD-repeat HIR1 family and may also be involved in DNA repair. [provided by RefSeq, Jul 2008] (NCBI Entrez Gene Database, 8208)
Link: http://www.ncbi.nlm.nih.gov/gene/8208
Set type: interacting protein
Association: protein-protein associations from low-throughput or high-throughput protein-protein interaction data
Measurement: association by data aggregation

Genes (528):
TMEM131L, ZNF724, ZNF45, NCOR2, PLOD2, C2orf69, COLGALT1, SUCLG1, DNAJC9, CTSD, CDV3, PPIP5K2, LBX2, PSMA3, ITM2B, CALR, WIPF1, ZNF747, AP1M1, RALGAPA1, TRAP1, KCNG3, PDHA2, LDLR, RPS27L,
HK1, ZMYM3, CBX6, USP48, NLN, TMPRSS11A, PDS5B, ZNF195, AHNAK2, ACACB, ACTC1, SGO2, MATN4, XRCC6, MRGBP, MED12L, CACNA1G, HM13, GABRR1, ACTL6A, OTUD4, ZNF541, RBFOX2, MCM4, CNTN5,
CHI3L2, RAB11FIP5, ZNF106, SMC6, DYNLRB1, SUN1, TMEM43, BPTF, ATP2A3, DNAJB12, UBR7, KIR3DL2, FASTKD1, DACT1, AGL, ZNF8, EHMT2, C4A, RHOC, CAVIN3, SBNO2, FAT1, KPNA2, KMT2A, SIRT7,
H2BC14, NRDC, RPS21, ABRA, BANF1, OPHN1, RPS2, ATM, CFL1, UBC, DNAJC3, CHAF1A, RUNX1, BUB1, PGD, ERLEC1, H1-1, DDX51, SOX2, MAGI1, TNS2, OBSCN, SMYD4, AIFM2, PLEKHH1,
RAB5IF, POLR3A, ERGIC3, OS9, PALD1, SGO1, DENND3, ARID5B, ZFP82, WIZ, ABCB1, RCN2, EP400, PDLIM4, CDCA8, PML, RPRD2, ZNF740, CBX5, NPR1, LSM12, MAP3K5, PREX2, ATP5PO, CTBP1,
CEP170, HSPB1, ZNF518A, GPR158, ITGAL, SHE, IPO8, H2AC4, FOXC2, RLF, AHDC1, CHD4, SHANK2, HSPA7, TDG, AJAP1, CBX3, ZNF689, DSN1, DNAJB11, ADNP, PITX2, CCDC148, CNOT4, POGZ,
PPP2CB, FAF2, PTBP1, ZNF264, CLEC11A, MAP3K7, LCN12, CKAP4, HOXA10, CCM2L, AURKB, KPNA3, BARD1, MFHAS1, EXOSC1, FMN1, CYBA, ATP6V1D, EPC1, INSM1, ZC3H7B, ZNF568, RBBP7, LUZP1, GANAB,
MAP3K1, SMARCA4, H3C15, HADHB, ACBD3, TUBB3, FRMPD4, CYP2U1, PGRMC1, TUBA1A, DIP2B, NSL1, DNAH8, SUPT6H, RRM1, ZNF586, NPTX2, ZNF227, RBBP4, SDF4, TRAK1, RAD50, XRCC5, SETDB1, ERGIC2,
SDHA, FZD10, KALRN, ACACA, PMF1, TUFM, KIF20B, TOR1A, SMTN, CHD3, ABCA1, ST6GALNAC6, LMAN1, SUMO2, TRABD2A, BCL7A, MRTFA, SSH1, MAP7D3, FN1, CBX1, SEC61A1, CALD1, GTF3C4, ALPK3,
SUV39H1, KLF10, HSPH1, TNR, MCRIP2, G3BP1, ATP2A2, GEMIN5, JUN, MIB1, ZNF829, RPL26L1, RIMS2, ANLN, UQCRFS1, EFEMP1, EVL, NAIP, ZFHX3, ETV6, FZR1, LOX, CSF1, QPCTL, MIS12,
KANK2, HIRA, KIR3DL1, PDIA3, H2AZ1, RBFA, MYO1D, FANCM, PRKACA, IPO4, TUBB6, ELFN1, PHB1, IMMT, H3-3A, TPH1, CPSF2, MIDEAS, ZBTB18, PHF20, MYC, TIMM50, CDK5RAP2, TUBA4A, SQOR,
TXN, PPA2, HEMGN, HSPA6, FERMT3, LRIF1, ARFGAP1, SIPA1L3, PPP2CA, PRMT5, SDF2, RPN1, TRBC1, ARID4B, ZNF649, TOR1AIP2, BICRA, RUNX2, ADNP2, SETX, CROCC, MAP7D1, BRWD1, PRRC2A, PSMC1,
CLN6, H2BC7, USP10, ZNF324, MRPL14, RPL5, HYOU1, CFAP91, KPNA4, IL16, NCOR1, G3BP2, MESD, H2BC3, FOSL2, YAF2, GFPT1, PRG4, ZNF552, PFDN2, SLC25A10, KIAA0319, SMARCA5, BRD10, HSPA13,
PDIA5, MAST4, ITGB2, HSD17B4, ACP2, TAB2, CLSTN1, ZNF703, UBTF, TNPO1, POP4, LIMS1, NINL, DDX6, PSMD2, NOMO2, ZC3H18, SUZ12, PLA2G4A, MCF2L2, PKM, SERPINH1, CALU, ACTB, LMAN2,
TENM2, GSK3B, LGALS1, H3-4, PRKDC, DENND6B, ZNF462, RNF126, MOGS, MCTP2, RRP1B, CTR9, HSP90B1, MAGEB10, H2AZ2, CBFB, ZNF773, ZNF483, CNOT11, LGALS7B, MUC3A, CENPV, ZNF460, TAF2, UGGT1,
ZNF620, CSMD2, SDF2L1, HNRNPC, XKRX, HLA-A, UBA52, XYLT1, UBA1, DPM1, SNX19, CHAMP1, ZZEF1, ZNF324B, TBL2, SMARCA2, PCBP2, SUCLG2, PARP1, TPP1, KARS1, PCNA, HOXB5, ZNF764, PHF6,
H2AC7, CDC42EP1, RIF1, ATL3, RPP30, DTNA, DYNC1LI1, HAT1, SH3RF1, TUT4, FAM133B, MTRF1, SAMD9L, ADAMTS20, SNRPF, ABCA9, RFX7, NAV3, DDX47, TRIM28, TUBB, ERP44, SEH1L, AHNAK, SEL1L,
MYO18A, RNF5, ZNF585A, ATP5F1C, DIRAS2, DHX58, CASC3, TRRAP, APP, RPL26, DUSP15, SUV39H2, ZNF302, ZNF274, SYNE1, BAHCC1, TRPM1, MUC5AC, USP36, BAZ1B, NARF, NUP98, ASF1B, ZNF354B, SACS,
CLGN, HCFC2, INCENP, H4C6, PRKAR1B, TNFRSF18, TXNDC5, MAGT1, FRMD6, NASP, CDK1, MAU2, AP4B1, ASF1A, DHCR24, RBM10, NPC1L1, RAG1, TEX2, SSR4, ZNF566, ERBIN, CEP55, PPP2R3B, TRBV12-3,
NGLY1, KIF12, RPS16, NFIL3, PPP2R5A, ARG1, MAX, ETV3, WDFY3, ZNF688, SPATA31H1, LRP1B, SEC11C, H3C2, PADI2, POLG, ZFP1, FLNA, IGF2BP2, SUMF2, ZBED4, PPP2R5E, ZNF585B, EHHADH, EIF5B,
PRR14, FAM117B, RBM39, NIPBL, PRKCSH, CALCOCO2, CDC26, IL1B, ITGA4, EDEM3, SNRPD2, SENP7, EHMT1, SCAI, ZNF280D, AGPAT1, CNOT6L, INTS1, ZNF625, ZBTB40, TMEM38B, ZNF569, AGK, CDK2, CAPN1,
MAP1A, DDX24, PRR11
